microRNA set: FAM134C
Species: Homo sapiens
Database: miEAA, NPInter mature

microRNAs (21):
hsa-miR-1207-3p, hsa-miR-1275, hsa-miR-134-5p, hsa-miR-138-2-3p, hsa-miR-142-3p, hsa-miR-149-3p, hsa-miR-185-3p, hsa-miR-30b-3p, hsa-miR-31-5p, hsa-miR-3118, hsa-miR-3136-5p, hsa-miR-3169, hsa-miR-373-3p, hsa-miR-4276, hsa-miR-4306, hsa-miR-4644, hsa-miR-515-3p, hsa-miR-548k, hsa-miR-624-3p, hsa-miR-892b, hsa-miR-939-5p
